# sulfate transmembrane transporter activity (GO:0015116)

Organism: Caenorhabditis elegans
Source: WormEnrichr library GO Molecular Function 2018
Set type: genes annotated to a Gene Ontology molecular function

Genes (9):
- sulp-3 (Sulfate permease family protein 3)
- sulp-7 (SLC26A/SulP transporter domain-containing protein;STAS domain-containing protein)
- sulp-4 (STAS domain-containing protein)
- sulp-8 (STAS domain-containing protein)
- sulp-5 (STAS domain-containing protein)
- sulp-6 (STAS domain-containing protein)
- slc-25A10 (Mitochondrial dicarboxylate carrier)
- sulp-1 (STAS domain-containing protein)
- sulp-2 (STAS domain-containing protein)
